# CS587

Organism: Homo sapiens
Source: Probes & Drugs

Targets (9):
- KCNH2 (potassium voltage-gated channel subfamily H member 2): biochemical pActivity 5.15
- PNCK (pregnancy up-regulated nonubiquitous CaM kinase): biochemical pActivity 7.96
- PIP5K1C (phosphatidylinositol-4-phosphate 5-kinase type 1 gamma): biochemical pActivity 5.15
- MAP2K5 (mitogen-activated protein kinase kinase 5): biochemical pActivity 5.12
- CYP2C9 (cytochrome P450 family 2 subfamily C member 9): biochemical pActivity 5.22
- CAMK1D (calcium/calmodulin dependent protein kinase ID): biochemical pActivity 7.51; cellular pActivity 8.1
- CAMK1 (calcium/calmodulin dependent protein kinase I): biochemical pActivity 8.7
- MAP3K11 (mitogen-activated protein kinase kinase kinase 11): biochemical pActivity 5.11
- CYP2C19 (cytochrome P450 family 2 subfamily C member 19): biochemical pActivity 6.0
